Organism: Rattus norvegicus
Source: Alliance of Genome Resources disease annotations
Evidence codes: IDA direct assay; IEA electronic annotation; IEP expression pattern

Associated genes (19):
- Il13 (interleukin 13): implicated via orthology, IEA based on IL13 (Hsa)
- Pla2g2a (phospholipase A2 group IIA): marker via orthology, IEA based on PLA2G2A (Hsa)
- Muc2 (mucin 2, oligomeric mucus/gel-forming): marker via orthology, IEA based on MUC2 (Hsa)
- Il1rn (interleukin 1 receptor antagonist): implicated via orthology, IEA based on IL1RN (Hsa)
- Ccl5 (C-C motif chemokine ligand 5): marker, IEP PMID:12682842
- Il4r (interleukin 4 receptor): implicated via orthology, IEA based on IL4R (Hsa)
- Ifng (interferon gamma): implicated, IDA PMID:12234900
- Tlr4 (toll-like receptor 4): marker via orthology, IEA based on TLR4 (Hsa)
- Muc4 (mucin 4, cell surface associated): marker via orthology, IEA based on MUC4 (Hsa)
- Ccl11 (C-C motif chemokine ligand 11): marker, IEP PMID:12682842
- Irf1 (interferon regulatory factor 1): marker, IEP PMID:14605445
- Tnc (tenascin C): implicated via orthology, IEA based on TNC (Hsa)
- Lck (LCK proto-oncogene, Src family tyrosine kinase): implicated, IDA PMID:14507881
- Icam1 (intercellular adhesion molecule 1): marker via orthology, IEA based on ICAM1 (Hsa)
- Ccl12 (C-C motif chemokine ligand 12): marker via orthology, IEA based on CCL7 (Hsa)
- Ccl7 (C-C motif chemokine ligand 7): marker via orthology, IEA based on CCL7 (Hsa)
- Muc1 (mucin 1, cell surface associated): marker via orthology, IEA based on MUC1 (Hsa)
- Tlr9 (toll-like receptor 9): marker via orthology, IEA based on TLR9 (Hsa)
- Il10 (interleukin 10): marker via orthology, IEA based on IL10 (Hsa)

Disease: allergic conjunctivitis
A chronic conjunctivitis that is an inflammation of the conjunctiva involing red, itchy, and watery eyes a resulting from an exposure to an allergen or an irritant.
Identifier: DOID:11204
Synonyms: Allergic Conjunctivitides; Atopic Conjunctivitides; Atopic Conjunctivitis
Parent terms: is a chronic conjunctivitis; is a Immediate Hypersensitivity
